# riboflavin transport

Organism: Sus scrofa
Source: Gene Ontology annotations
Aspect: biological process
Evidence codes: IBA biological aspect of ancestor; IEA electronic annotation; ISS sequence or structural similarity

The directed movement of riboflavin into, out of or within a cell, or between cells, by means of some agent such as a transporter or pore. Riboflavin (vitamin B2) is a water-soluble B-complex vitamin, converted in the cell to FMN and FAD, cofactors required for the function of flavoproteins.

Genes annotated directly (6):
- SLC52A2 (solute carrier family 52 member 2): involved in, IEA; IBA; ISS
- SLC52A3 (solute carrier family 52 member 3): involved in, IEA; IBA
- ABCG2A (ATP binding cassette subfamily G member 2A): involved in, IEA; ISS
- A0A900QS94: involved in, IEA
- SLC22A14 (solute carrier family 22 member 14): involved in, IEA
- RTBDN (retbindin): involved in, IBA

Identifier: GO:0032218
Parent terms: is a vitamin transport; is a nitrogen compound transport
